Gene set: Intestinal Polyposis
Species: Homo sapiens
Database: Harmonizome dataset DisGeNET Gene-Disease Associations
Description: The presence of multiple polyps in the intestine. (Human Phenotype Ontology, HP_0200008)
Link: https://www.disgenet.org/browser/0/1/0/C1257915
Set type: disease
Association: gene-disease associations curated from genetic association studies
Measurement: genetic association by data aggregation from genome-wide association and other genetic association studies

Genes (49):
ACVRL1, APC, BMPR1A, BUB1, BUB1B, BUB3, CDX2, CEP57, COMP, CTBP2, CTNNB1, CUX1, CXCR2, ECE1, EDN3, EDNRB, ENG, EPCAM, FAN1, GAST, GDF2, GDNF, GNAS, HMGA1, KLF5,
KRAS, MLH1, MLH3, MSH2, MSH6, MUTYH, NRTN, PARP1, PDGFRA, PIK3CA, PLA2G10, PLA2G2A, PLA2G7, PMS1, PMS2, PTEN, RET, SEC23B, SEMA3C, SEMA3D, SMAD4, STK11, TGFBR2, TRIP13
